dihydropteroate synthase activity
Candidozyma auris, Gene Ontology annotations

Catalysis of the reaction: 2-amino-4-hydroxy-6-hydroxymethyl-7,8-dihydropteridine diphosphate + 4-aminobenzoate = diphosphate + dihydropteroate.

Identifier: GO:0004156
Parent terms: is a transferase activity, transferring alkyl or aryl (other than methyl) groups
Aspect: molecular function
Evidence codes: IEA electronic annotation

Genes annotated directly (1):
- CJI97_001274: enables, IEA
